Pseudoalteromonas phage PM2: curated Gene Ontology annotations
Source: UniProt-GOA
Evidence codes: IDA direct assay

viral capsid, major subunit (cellular component, GO:0098017)
- II (Major capsid protein P2): part of, IDA PMID:10502515; part of, IDA PMID:12134022

virion membrane (cellular component, GO:0055036)
- IX (Protein P9): part of, IDA PMID:12134022
- IV (Protein P4): part of, IDA PMID:12134022
- VI (Protein P6): part of, IDA PMID:12134022
- V (Protein P5): part of, IDA PMID:12134022
- III (Protein P3): part of, IDA PMID:12134022
- VIII (Protein P8): part of, IDA PMID:12134022
- VII (Peptidoglycan hydrolase P7): part of, IDA PMID:12134022
